Transcription factor: Pou4f3 (POU domain, class 4, transcription factor 3)
Species: Mus musculus
Database: DoRothEA, low-confidence levels D and E
Confidence scale: A (highest, curated) to E (lowest, predicted from motifs or co-expression)

Confidence E, positive mode of regulation (389):
Abca5 Abca9 Abcc10 Adat3 Adcy6 Afp Aga Alg14 Anapc5 Ankar Ankhd1 Apool Arfgef1 Arhgap15 Arhgap22 Arhgef7 Armc3 Arpp21 Arxes1 Arxes2 Ascl4 Asic1 Asic5 Asns Asph
Atp6v1h B3galnt1 Baz1a BC005624 Bcl2l15 Begain Bex1 Bex2 Bicd1 Bltp3b Bmi1 Borcs7 Brdt Brms1 C6 Ca10 Cacna2d3 Caps2 Carmil3 Cbln1 Cbx6 Ccdc68 Ccdc83 Ccdc91 Cd200
Cd274 Cd84 Cdcp2 Cdh18 Cdh19 Cdhr3 Cdk2ap1 Cdkn3 Cep350 Chn2 Chrnb1 Cib1 Cldn14 Clnk Cntn1 Cntn5 Cntnap3 Cntrl Cobll1 Col14a1 Col5a2 Col6a6 Commd3 Cox20 Cox7a2l
Cpsf6 Ctbp2 Ctnnbl1 Ctnnd2 Cxcr5 Cyfip2 Cylc1 Cyld Cyp26b1 Cyp51 Dcaf17 Ddr1 Dhx57 Diablo Dlc1 Dmd Dmxl1 Dnaaf3 Dnai1 Dnajb2 Dnajc22 Dock10 Dsg3 Dsg4 Dyrk1b
Eef1e1 Efr3a Ehd4 Eif4ebp2 Eif6 Elavl4 Ell Elp1 Eml5 Epb41l3 Epha6 Ephb4 Epm2a Erf Exoc1 Eya2 Fam13a Fam219a Fat3 Fbxo28 Fbxo3 Fgf5 Fgfr2 Fmn2 Foxp2
Frmd3 Fyb1 Gabrr1 Gadd45a Galnt1 Galnt12 Galnt15 Garin2 Garin4 Gas2 Gba2 Gc Gp2 Gpr158 Gpr161 Gpr88 Grik1 Grin2a Grm5 Grwd1 Gse1 Gtpbp1 Hbs1l Hc Hdac6
Herc4 Hesx1 Hmcn1 Hmgcr Hormad2 Hp1bp3 Hspa12a Hspa8 Hspbap1 Htr3b I830077J02Rik Id2 Ido2 Ifi204 Ifi205 Ifi211 Il1rl1 Il1rl2 Il36rn Inpp4b Insig2 Iqcf1 Islr2 Itgb5 Itih4
Itk Itsn1 Kcnip4 Kcnj13 Kcnv1 Kctd16 Kif20b Kitl Klhl23 Klhl3 Klrk1 Lama1 Lgi2 Lipc Lipg Lmo1 Lmo3 Loxhd1 Lrrc61 Lrrd1 Ltbp1 Map4k4 Maskbp3 Mcf2 Mcts1
Mdc1 Meis2 Mepce Mif4gd Mitf Mndal Mpdz Mrps22 Mrrf Mtap Mthfr Mtres1 Mtss1 Myc Mylk4 Myrip Myt1l Nabp1 Napg Nckap5l Ncoa1 Ncoa2 Neb Neurog1 Nf1
Nhlh1 Nif3l1 Nlgn1 Nlrp4a Nlrp4b Nlrp4c Nlrp4e Nlrp4f Nmd3 Nol4 Npas2 Npvf Nt5dc1 Nxt1 Opa3 Oprm1 Or10a3 Or10a3b Or10a3m Or10a3n Or10a48 Or10a49 Or2l5 Or52n1 Or5af1
Or5af2 Or5bw2 Or5k15 Or5k16 Or5k17 Or9e1 Pcdh11x Pcdh17 Pcdhb13 Pcdhga9 Pced1b Pcm1 Pcyt1b Pde11a Pde4b Pgbd1 Phactr1 Phf8 Piezo2 Pik3cb Pkd1l2 Pla2g2e Pla2g4e Plac9 Plpp1
Pomgnt2 Postn Ppib Ppp1cb Ppp1r1b Ppp1r1c Ppp3cc Prima1 Prom1 Prr27 Prtg Psd Ptk2b Ptprb Pum2 Rabgap1l Ralgapb Rcc2 Reg1 Reg2 Rhobtb3 Rims1 Ripply1 Rnasel Rnf181
Rnf220 Rps19 Rtl9 Rtn4 Sall1 Sall4 Saxo6 Scamp1 Scamp4 Scn2a Scn8a Sco1 Senp6 Serpinb10 Sgip1 Sh3d19 Six1 Slc10a2 Slc20a2 Slc22a21 Slc22a5 Slc25a46 Slc4a8 Slc4a9 Slc5a12
Slc5a9 Smad6 Smco1 Snrpc Sntb2 Spg11 Spidr Srgn Srsf10 Stambpl1 Stard3nl Stat3 Stim2 Sult1c1 Sun3 Svep1 Syne1 Syt14 Sytl2 Tal2 Tas2r119 Tas2r120 Tas2r136 Tasor Tbc1d5
Tbx19 Tdrd7 Tecta Tef Tek Tex47 Tfr2 Tgm7 Tiparp Tln2 Tmem114 Tmem207 Tmem35b Tpte Trappc10 Trappc14 Trappc3l Trmt9b Trpc4 Trpm7 Tsga10 Tubgcp5 Uba1 Ubl7 Usp47
Vnn3 Vps4b Wdr72 Zcwpw1 Zdhhc14 Zfp385b Zfp438 Zfp516 Zfp518a Zfp804a Zfr Zmiz1 Zng1 Zscan22
